Organism: Homo sapiens
Source: Enrichr library Elsevier Pathway Collection
Set type: genes taking part in a curated pathway
Resource: http://www.transgene.ru/disease-pathways/

Genes (26):
- ICAM1 (intercellular adhesion molecule 1)
- IKBKB (inhibitor of nuclear factor kappa B kinase subunit beta)
- IL12RB1 (interleukin 12 receptor subunit beta 1)
- IL17A (interleukin 17A)
- IL17RA (interleukin 17 receptor A)
- IL1B (interleukin 1 beta)
- IL23A (interleukin 23 subunit alpha)
- IL23R (interleukin 23 receptor)
- IL6 (interleukin 6)
- IL6R (interleukin 6 receptor)
- JAK1 (Janus kinase 1)
- JAK2 (Janus kinase 2)
- MAP3K7 (mitogen-activated protein kinase kinase kinase 7)
- NFKB1 (nuclear factor kappa B subunit 1)
- NFKBIA (NFKB inhibitor alpha)
- PTGS2 (prostaglandin-endoperoxide synthase 2)
- REL (REL proto-oncogene, NF-kB subunit)
- SMAD3 (SMAD family member 3)
- STAT3 (signal transducer and activator of transcription 3)
- TGFB1 (transforming growth factor beta 1)
- TGFBR1 (transforming growth factor beta receptor 1)
- TNF (tumor necrosis factor)
- TRAF3IP2 (TRAF3 interacting protein 2)
- TRAF6 (TNF receptor associated factor 6)
- TYK2 (tyrosine kinase 2)
- VEGFA (vascular endothelial growth factor A)

Gene list: IL23A and IL17A Provoke Cancer-Associated Inflammation
